Organism: Mus musculus
Source: Mouse Genome Informatics, Mammalian Phenotype annotations of single-gene genotypes

Genes whose perturbation gives this phenotype (17):
- Cald1 (caldesmon 1): Cald1<tm1Chac>/Cald1<+> PMID:23986516
- Chrm3 (cholinergic receptor, muscarinic 3, cardiac): Chrm3<tm1Jwe>/Chrm3<tm1Jwe> PMID:11959688
- Chrna3 (cholinergic receptor, nicotinic, alpha polypeptide 3): Chrna3<tm1Bay>/Chrna3<tm1Bay> PMID:10318955
- Chrnb4 (cholinergic receptor, nicotinic, beta polypeptide 4): Chrnb4<tm1Mdb>/Chrnb4<tm1Mdb> PMID:10531434
- Defb1 (defensin beta 1): Defb1<tm1Hgu>/Defb1<tm1Hgu> PMID:12010997
- Esr2 (estrogen receptor 2 (beta)): Esr2<tm1Unc>/Esr2<tm1Unc> PMID:17522255
- Fbn1 (fibrillin 1): Fbn1<Tsk>/Fbn1<+> PMID:1433576
- Hpse2 (heparanase 2): Hpse2<Gt(OST411605)Lex>/Hpse2<Gt(OST411605)Lex> PMID:25510506
- Htr3a (5-hydroxytryptamine (serotonin) receptor 3A): Htr3a<tm1Ckn>/Htr3a<+> PMID:15201326
- Kcnma1 (potassium large conductance calcium-activated channel, subfamily M, alpha member 1): Kcnma1<tm1Ruth>/Kcnma1<tm1Ruth> PMID:19220851; Kcnma1<tm1Rwa>/Kcnma1<tm1Rwa> PMID:15184377
- Krt7 (keratin 7): Krt7<tm1Whim>/Krt7<tm1Whim> PMID:23741325
- Slc3a1 (solute carrier family 3, member 1): Slc3a1<tm1Jat>/Slc3a1<tm1Jat> PMID:19484501
- Tac1 (tachykinin 1): Tac1<tm1Bbm>/Tac1<tm1Bbm> PMID:11684339
- Trpv4 (transient receptor potential cation channel, subfamily V, member 4): Trpv4<tm1Rck>/Trpv4<tm1Rck> PMID:17948126
- Upk2 (uroplakin 2): Upk2<tm1Tsun>/Upk2<tm1Tsun> PMID:15611339
- Upk3a (uroplakin 3A): Upk3a<tm1Tsun>/Upk3a<tm1Tsun> PMID:11085999
- Zfyve26 (zinc finger, FYVE domain containing 26): Zfyve26<tm1.1Cahb>/Zfyve26<tm1.1Cahb> PMID:24367272

Further genes annotated to more specific terms (22):
- Mep1a (meprin 1 alpha)
- Mirc33
- Neu1 (neuraminidase 1)
- Elp1 (elongator complex protein 1)
- Mirc29
- Mocs2 (molybdenum cofactor synthesis 2)
- Naglu (alpha-N-acetylglucosaminidase (Sanfilippo disease IIIB))
- Cd209b (CD209b antigen)
- Myh11 (myosin, heavy polypeptide 11, smooth muscle)
- Maz (MYC-associated zinc finger protein (purine-binding transcription factor))
- Slc33a1 (solute carrier family 33 (acetyl-CoA transporter), member 1)
- Psap (prosaposin)
- Cavin1 (caveolae associated 1)
- Id2 (inhibitor of DNA binding 2)
- Actg2 (actin, gamma 2, smooth muscle, enteric)
- Ahr (aryl-hydrocarbon receptor)
- Scara5 (scavenger receptor class A, member 5)
- Slc5a2 (solute carrier family 5 (sodium/glucose cotransporter), member 2)
- Gstk1 (glutathione S-transferase kappa 1)
- Aga (aspartylglucosaminidase)
- Grhpr (glyoxylate reductase/hydroxypyruvate reductase)
- Upk1a (uroplakin 1A)

Phenotype: abnormal urinary bladder physiology
any functional anomaly of the distensible musculomembranous organ that serves to collect and store urine excreted by the kidneys
Identifier: MP:0010386
Synonyms: functional abnormality of the bladder; urinary bladder dysfunction
Parent terms: is a abnormal renal/urinary system physiology
Child terms with annotated genes: impaired contractility of urinary bladder detrusor smooth muscle (4); ischuria (7); neurogenic bladder (4); urinary bladder inflammation (10); abnormal bladder urine volume (4)
